# tRNA N1-guanine methylation

Organism: Candida parapsilosis CDC317
Source: Gene Ontology annotations
Aspect: biological process
Evidence codes: IEA electronic annotation

The process whereby a guanine in tRNA is methylated at position N1 of the guanine.

Genes annotated directly (1):
- CPAR2_407650 (tRNA (guanine(9)-N(1))-methyltransferase): acts upstream of or within, IEA

Identifier: GO:0002939
Parent terms: is a tRNA methylation
